gga-miR-1769-3p
Gallus gallus, miRDB v6.0

Method: targets predicted by MirTarget, scored from 50 to 100; a score above 80 is most likely real

Predicted targets, score 80 to 90 (46):
- ABCB5 (ATP binding cassette subfamily B member 5)
- ABRA (actin binding Rho activating protein)
- AGXT2 (alanine--glyoxylate aminotransferase 2)
- ANKRD44 (ankyrin repeat domain 44)
- AvBD10 (avian beta-defensin 10)
- BMP10 (bone morphogenetic protein 10)
- CKAP4 (cytoskeleton associated protein 4)
- DCLK2 (doublecortin like kinase 2)
- DNM1L (dynamin 1 like)
- E2F3 (E2F transcription factor 3)
- EIF3A (eukaryotic translation initiation factor 3 subunit A)
- ELFN1 (extracellular leucine rich repeat and fibronectin type III domain containing 1)
- FBXL17 (F-box and leucine rich repeat protein 17)
- FGL2 (fibrinogen like 2)
- GAS2 (growth arrest specific 2)
- IPO9 (importin 9)
- ISOC1 (isochorismatase domain containing 1)
- KLHL29 (kelch like family member 29)
- KPNA3 (karyopherin subunit alpha 3)
- LARP1B (La ribonucleoprotein domain family member 1B)
- LOC770271 (uncharacterized LOC770271)
- MARCHF4 (membrane associated ring-CH-type finger 4)
- MBNL3 (muscleblind like splicing regulator 3)
- MFSD2B (major facilitator superfamily domain containing 2B)
- MOCOS (molybdenum cofactor sulfurase)
- NPHP1 (nephrocystin 1)
- NT5DC1 (5'-nucleotidase domain containing 1)
- PEX1 (peroxisomal biogenesis factor 1)
- PEX5L (peroxisomal biogenesis factor 5 like)
- PITPNC1 (phosphatidylinositol transfer protein cytoplasmic 1)
- PSTPIP1 (proline-serine-threonine phosphatase interacting protein 1)
- PTPRG (protein tyrosine phosphatase, receptor type G)
- PUS10 (pseudouridylate synthase 10)
- RAMAC (RNA guanine-7 methyltransferase activating subunit)
- RTN4RL1 (reticulon 4 receptor like 1)
- SGMS1 (sphingomyelin synthase 1)
- SMAD7B (SMAD family member 7B)
- STRADA (STE20-related kinase adaptor alpha)
- TNFAIP8L1 (TNF alpha induced protein 8 like 1)
- TPM1 (tropomyosin 1)
- TRPV2 (transient receptor potential cation channel subfamily V member 2)
- VAV3 (vav 3 guanine nucleotide exchange factor)
- YAF2 (YY1 associated factor 2)
- YWHAG (tyrosine 3-monooxygenase/tryptophan 5-monooxygenase activation protein gamma)
- ZEB1 (zinc finger E-box binding homeobox 1)
- ZNF608 (zinc finger protein 608)

Predicted targets, score 90 to 100 (12):
- ALDH1A2 (aldehyde dehydrogenase 1 family member A2)
- COL4A1 (collagen type IV alpha 1 chain)
- KCNK10 (potassium two pore domain channel subfamily K member 10)
- LOC416622 (transmembrane protein 180-like)
- NCAM2 (neural cell adhesion molecule 2)
- OCM3 (oncomodulin 3)
- PCOLCE2 (procollagen C-endopeptidase enhancer 2)
- PPP3R1 (protein phosphatase 3 regulatory subunit B, alpha)
- RNF32 (ring finger protein 32)
- RSU1 (Ras suppressor protein 1)
- ZBTB7C (zinc finger and BTB domain containing 7C)
- ZC3H6 (zinc finger CCCH-type containing 6)

Transcript models since retired from RefSeq, score 80 or more (24):
- XM_001234633
- XM_004935790
- XM_004939926
- XM_004949695
- XM_015275682
- XM_015277408
- XM_015277409
- XM_015277823
- XM_015277824
- XM_015279978
- XM_015283299
- XM_015284946
- XM_015285053
- XM_015285054
- XM_015285055
- XM_015286434
- XM_015288400
- XM_015289011
- XM_015291993
- XM_015292936
- XM_015297011
- XM_015298549
- XM_015300595
- XM_413733
